Organism: Homo sapiens
Source: Harmonizome dataset Allen Brain Atlas Adult Human Brain Tissue Gene Expression Profiles
Set type: tissue
Association: gene-tissue associations by differential expression of gene across tissues
Measurement: gene expression by microarray

High expression (1263):
USP18, FLJ45248, TPH1, SLC6A4, ZG16B, CASK, LOC732272, FGD5, SERGEF, CDS2, ENHO, ARL6IP1, SRP14, DNAJC12, DDC, GATA3, NDNF, CRYBA2, HTR1A, FEV, TPH2, RGS2, GCH1, MAGEE2, HCRTR2,
FJX1, CDYL2, SLC22A3, TMEM87B, BUB3, GCHFR, PCDHA3, PCDHAC2, NARS2, LOC644662, TXNDC5, SCG2, RASA1, ADRB2, MSMO1, LOC100132147, GATA2, ADCY7, CTH, DCAF13, SLC17A8, PTPRM, C2orf66, GNG4, LOC90246,
ALDH1A2, ASPG, AK9, MARK1, LMX1B, ADRA1B, PSMD11, INSIG1, GPN1, FAH, GRIP2, PCED1B, FAM90A1, CTHRC1, OCRL, VCL, UTP11, KCNN3, EIF4G2, LINC02716, FRMD3, YKT6, TBC1D15, RBBP8, EGFEM1P,
BORCS6, IHH, TPRX1, DNTTIP2, PYCR1, NCAPG, AMIGO2, COL5A2, TAF3, FADS2, KLHL1, ALDH2, CDC25A, EME2, TMPRSS9, PALM2AKAP2, NPNT, C1QTNF7, PRSS36, HTR5A, CEP41, FZD4, GET1, ZDHHC15, HCRTR1,
GLRA2, KRTAP19-2, NYAP2, COG5, SNRPD3, SWT1, FGF10, GTF2B, TMEM97, PXDC1, EN1, DDX25, WNK3, UGDH, SAMD3, NUDT21, MGAT4C, EPS8L1, SLC7A3, FADS1, TLCD2, CTPS1, URB1-DT, ITIH3, SEMA3D,
RPAP3, C16orf82, DOK5, C5orf22, UQCC6, ST8SIA6, FDPS, SLC6A15, RUBCNL, WDR77, HACD3, ASS1, PLXNC1, NSUN6, DOK1, RRAGC, STK32A, KCTD20, TMEM200A, SCPEP1, SLC25A21, SYTL5, PDHA1, PBOV1, BPHL,
RGMA, IQCJ, CYP4F11, GRIP1, SEMA6D, SAYSD1, NRSN1, PEX19, LOC100131532, MYOZ2, ACO1, ELAC2, SLC18A2, AMACR, CHST11, LOC642852, LOC441052, HTR1B, PTGES, C17orf67, PEA15, ACTL8, PITHD1, CP, TFF3,
SCAPER, MEIOB, HMGN4, TRPV2, NALCN, OSBPL10, THEM4, IL13RA1, LSM12, NEIL2, ALDH18A1, RCN2, DUSP13B, EID1, AIFM2, RPN1, ZFP28, SLC10A4, RUNDC3B, SELENOT, FAM174B, DPYSL3, HTR1D, FAM167A, EMC1,
THEM6, STK32B, ARHGAP5-AS1, VCP, DNAAF19, TMEM150A, FABP1, GABRP, ZFHX4-AS1, KLF5, HS6ST2, NAP1L5, PABPC1L2B, TCEA3, SUSD1, NLRP2, PLD6, PADI6, STARD3NL, MAOB, CYP2C8, CRYZ, PPIL1, CCNA1, SOWAHC,
BBOX1, CYP51A1, KIF7, GNAS, HSP90AA1, SMIM10L2A, PRSS23, TRMT112, DYNC1I1, TSN, ZCCHC17, TERF2IP, NUDT17, TDRP, COX7A2L, KIAA1191, ZFAND6, ITGB7, ZNF735, VANGL2, SLC26A11, SRPK2, SMG6, ZCCHC18, TMIE,
DKC1, SLC22A6, ATP6V0E2-AS1, WBP1L, P4HA2, SPPL2C, PODNL1, UBE2N, RPE65, PNPO, AGPAT2, GRHL3, TTC9C, ZFP90, TNS3, TUBB, FLVCR1-DT, C4A, SPTLC1, B3GNT8, SLC25A32, TSPYL4, HEYL, TNIP2, PPID,
SGSM1, AQP1, PTPMT1, VWA5A, AKAP13, ARPC1A, ZCCHC12, TMCO1, SHOC2, STIP1, SSUH2, GRB10, UTP25, PLK3, BHMT2, BAALC-AS2, PCBD1, SPG21, LOC100130811, GABRE, LOC728392, ZAR1, TUBA1C, COL8A1, MYH11,
SPRR2G, PLIN1, FAF2, WDR48, MCAT, TUFT1, TCEAL2, ID4, HMGCR, FAM90A12, MPHOSPH8, AFDN-DT, PGGHG, LPCAT1, LOC100049716, TMEM248, ENY2, NRAS, DAAM1, DHRS4-AS1, UBR1, CFAP126, GSAP, CLPTM1L, ATP6V1G1,
FAM114A2, LDHA, DRG2, UNC119B, RIBC1, ATP10D, TRIM58, SLC41A2, GPC3, CCDC8, NANOS1, RAB1A, HSPA4L, SPR, HAND2, GALT, HSD17B7, INPP5K, ZC2HC1C, TMEM114, IL15RA, PLPPR5, CD63, MLEC, LOC100129034,
ATG9B, FYN, DNAJA4, ECE1, CCDC32, CDH8, FZD2, LSG1, LOXL3, IFT56, VAT1, KNCN, MTMR9, DHRS2, MAST2, BLCAP, RGMB, B4GALT7, SEMA5A, ZBTB11-AS1, LINC00261, LETR1, BCAS2, GHRH, ATP6V1D,
SOD1, C22orf23, SPICE1, MCFD2, ME1, CACNA2D1, KPNA2, CDO1, CFAP58, FIBIN, FAM238C, TMEM54, TTC29, MASP1, TNFAIP2, PRDM5, CERS1, PWWP3B, EEF1E1, PRXL2A, FUCA1, IFIT5, VILL, NUPR1, EFHB,
GPX3, SRP72, CYP4X1, GPR176, WEE2-AS1, TBC1D14, CFAP119, HUWE1, ANKFN1, CALY, PHF1, RND2, PDZRN4, PRKX, EAF1, IL27, DYNLT3, DUT, NPY2R, RALYL, FCRLB, ZWILCH, ZSCAN1, SGPL1, OPTN,
GAB3, NLRC4, NTSR2, IGF2R, ATPSCKMT, PSMD10, SSR4P1, CYLD, NCBP2, NOL3, LYPD6, LYPD6B, RASSF9, NKAIN4, APOE, MYO7A, FGF14-AS2, DRC11, NALF1, NKIRAS1, DPY30, FANK1, SRL, GRN, SCAMP1,
LRIG1, KIT, SLC25A39, FBXO2, CACYBP, XIST, TP53BP1, ZMYM3, SNX31, CYB561, PRELID3B, ABAT, FNDC9, ACTG2, FSTL1, FGD3, PEBP4, OLFM2, UGGT1, GAP43, SGSH, RRAS2, NDST4, CCDC40, WDR1,
TKT, APOBEC3F, GRP, S1PR1, RERE, TXNRD1, AK8, MYLK3, STX12, FDFT1, CD81, POFUT2, PTPRA, PYCR2, LOC649330, PTDSS1, NGB, SLC7A4, ITGA3, WDR36, SOHLH2, TPST1, PRMT2, RAMAC, TRDN,
NUB1, RASL12, DARS1, SFRP4, EIF4A1P6, DRC3, CFAP90, AK4, MAP1LC3A, LBH, VPS33A, PGAP1, SLC40A1, CD47, PBXIP1, CASTOR1, SPARC, BCAR3, DNAI4, PHYHD1, ODAD4, SEC61A1, GPR149, RBAKDN, NOMO1,
DOLPP1, SUMF2, PTGDR, ZBED10P, CRISPLD1, HCFC1R1, FHOD3, SGPP1, DCAKD, AEN, TMEM42, RCAN2, AK7, SULF2, MGST1, SLC9B2, RIMBP3, PSMD5, EXOC1, ATP6V1A, PRSS12, ASIC2, MKS1, MAPK1IP1L, LTBR,
HMGCS1, CPEB3, GALNTL6, PXDNL, AKR7L, RBM45, MARVELD1, STON1, SPINT2, MORN5, STARD4, BET1, PSMA4, PITPNC1, POLR2B, AHCY, DCBLD2, EIF5, GLB1L, STT3A, IMPACT, DACH1, DDIT3, B3GALNT1, EIF3J-DT,
RFK, MAFG, DBI, TRMT112P6, MYADM, MIR137HG, CPAMD8, STMN2, RBM11, TMX4, ANXA2, POLR2M, ACOT9, SLC35F2, TMEM196, PARP3, ADAM21, MMD2, PI15, WNT5A, AKAP6, NORAD, ERG28, CENPE, FNBP1L,
DHCR7, CCT5, SLC1A7, DIRAS3, ACP6, TCEAL3, ZSWIM5, EPDR1, FLJ32790, ASCC3, EIF2AK4, RGS22, ACSM5, WDR49, HSD17B10, DENND2A, ACSL4, SCN9A, ACTA2, JPH2, GFAP, MRPL45P2, NHLH1, CLCN6, DNAH7,
PDLIM4, ABHD15, C10orf105, ZAN, RFX4, SMG8, DNAAF1, PIPOX, SH3KBP1, CD8A, ELFN2, PRR5, KLHL13, HYOU1, COPS6, PDCD5, ARHGAP24, TLE6, UBE2A, AASDHPPT, RANBP1, ANXA2P1, SPACA9, BCL2, LRRC46,
SEZ6, PARD6G, ECRG4, OR2T27, PLOD1, QPCT, KLHL14, GLG1, CATSPER3, REEP1, SST, MIMS1, TSEN34, PDLIM5, PHEX, GHDC, MORN4, ADH5, ARMCX1, AZIN1, GLTPD2, OAT, AGT, EIF3CL, SARAF,
AMFR, LOC729722, HSP90AB1, DTD1, DYNLRB2, RTL9, MIR99AHG, IL17RD, HMGCLL1, CCDC9B, TMEM107, SLC39A6, CCDC163, CLDN23, CITED4, CAPS, BLOC1S2, CRADD, DNAJB4, SLC22A17, PDGFD, PAX8, FXYD5, MARCHF4, PRKAR1A,
WDR27, CALCRL, CD27, SMAD2, SOX11, SEC23A, ZMYND12, FAM120AOS, RAB3C, HLA-DQA1, FMO3, TMEM231, SCN7A, EFEMP2, PLPP5, PLOD2, SAMD4A, NMB, PHKB, NECAP1, GRM7, AP3S2, RCC1L, DRC2, UQCC1,
ABCA17P, LPA, NXF2, NOTUM, CD200, USP11, DENR, PNPLA4, ERBB2, KANSL1L, TMEM44, TPRG1L, VAV2, PCDH18, PPP1R10, BEND4, CTBP1, BAG2, CHRNA7, IL37, LCN12, EPHX2, TAGLN2, HMBOX1, CHPF2,
HSP90B1, IGSF1, CMAS, DGKK, SSR1, RBMS1, PDIA4, LARP1, C17orf107, MCUB, CFAP298, OC90, MPHOSPH10, CFAP70, MARCHF11, LCA5L, KLHL12, ME2, PLCG2, TOR3A, SDS, PHF21B, ZDHHC8BP, C22orf42, TOR1A,
TNC, SMIM10L2B, HSD17B7P2, CD59, LYSMD2, MRPS25, LOC440173, MAGED2, TESMIN, SPOPL, HSDL1, PSMD3, SDCBP2, LINC00310, PTS, CABCOCO1, WWTR1, SNX10, LRRC34, FBXO25, TMEM126B, NME9, LRRC8A, CNTNAP5, ACKR3,
PMCH, HSPA5, GNG12, FHIP2B, SAXO6, PCSK4, CRYL1, DNAJC2, CFAP91, CXXC4, SMIM14, CELF6, PPP2R2B, MBOAT7, SND1, CFAP43, PAMR1, CCDC127, DLEC1, NBL1, SEPTIN6, NAP1L4, ENTREP1, EIF2AK1, TSPYL2,
PFN4, TMCO4, RHOC, JMJD4, NCBP1, APOOL, SAR1A, NXF5, ZMYND10, HSPE1, LOXL1, CORO1C, MRPL32, TPPP2, LDHD, ARHGEF28, CSDE1, MYO1A, DOLK, ITGB3, MTCH2, CCDC191, OR2AT4, AIRE, PABPC1L2A,
DAP3, XPOT, SARNP, ELP3, UCHL1, ZNF10, SH3BGRL3, SEC11C, SCARA3, LOC643441, SNX16, AKR7A3, ACHE, FOLR1, SCFD2, IRAK1, ABHD1, S100A13, UBFD1, PSEN2, AKR1B1, MYBPC2, AKR7A2, CUL4B, MYLK2,
NRROS, PTGER4, TUBBP6, ZNF597, NXN, GTF2E1, NEBL, SAT1, ASAH1, PRDX1, DRC12, NINJ1, APLNR, MTARC1, GPR143, CAMLG, TAC1, NIT2, CETN2, ACADL, TDRD12, PTPRH, NRDC, GPC5, SAPCD1,
GNMT, LOC390705, HACD1, UQCC3, TBC1D13, ZNF490, PRR15, TSPAN33, CDRT4, LOC375196, CDKN1A, TMEM217, WTIP, RET, GABRQ, ULK4P3, SHBG, FAM169A, G6PC3, RTL8A, LOC100133211, CCDC17, BMP6, ITGA7, CD44,
USP51, SLC1A4, KBTBD6, DTNA, RNMT, DZIP3, AGBL1, MRPS6, ARHGAP31, STX17-AS1, DYNC1H1, RANGRF, THBS4, DNAH12, KIF11, ODC1, PLTP, RAB22A, UBXN10, RSPH1, KCNH6, DDX24, LDLR, SPAG8, MAK16,
MARCO, AEBP1, DNAJB9, ATP2C1, CFAP300, AKIP1, TCEAL9, SAAL1, CCNC, MRPL20, TMEM267, CEP70, GATAD2A, CLIP3, EPHA5-AS1, FKBP9, NAGS, CTR9, GBP7, GSTP1, CSTB, ADGRA3, SUDS3, UAP1L1, TAFA5,
C1S, ARF4, SCRN3, CACHD1, FAIM, PATE2, TIMCC, C1orf94, PSMD1, CCNK, MORF4L2, DNAAF9, ITGAX, OR2A20P, SBSPON, ATP6V1B2, VWA5B1, GLO1, CFAP36, GSK3B, CREM, CITED1, TMEM17, IL13RA2, SMYD3,
ZFHX4, TUBB3, BEX4, EIF2AK2, DEGS1, LOC100129361, PARVB, HIBADH, TTPA, DRC9, CNGA3, CFAP251, ZNF280B, VPS35, MCC, SMO, TXLNB, KIF26B, WDR6, FTO, GFPT1, ACOT13, BSCL2, RUSC1-AS1, KCNE2,
DMGDH, DDR2, LSS, NXPH2, RENBP, GABARAP, POM121B, MLLT11, DBX2, IL18, GRK6, MS4A6A, TSPAN19, IFT38, CFAP53, CREBL2, ANKIB1, USP24, CPLANE2, FAM241A, VN1R2, CD276, STBD1, DPP7, PBX3,
TMEM35A, STAR, RRAGB, CCT8, LILRB1, FBXO6, LTBP1, HABP4, RRP7A, BAIAP3, RCCD1, SENP2, BLOC1S6, PLCD3, SENP5, MAGED1, UBE2Q2, TPGS2, JKAMP, SHISA3, TSPAN3, ZNF471, KIF21A, PRR13, COPS3,
FAHD1, ABCB6, DDAH2, ARL8A, PCYOX1, DHX36, CFAP47, FAM133A, HEXA, MAN2B2, NDN, SLC14A1, FGF2, RHBDD2, ZCCHC7, TEX26, NIPSNAP3B, AKR1C3, TRIM34, VEGFB, MROH7, TCEAL7, CCDC126, OR2M2, CD274,
LIMK2, SUGT1, RSU1, ELP2, RAPH1, SRP54, CAPSL, ZMYND8, KLHL41, PCDH17, ZDHHC6, ANKRD30BP2, ISYNA1, SQOR, PCYT2, S100A4, ADAMTS9, NAP1L3, LOC100132240, PPP1R42, SPAG6, MTRES1, TUBA1B, MIPOL1, TAGLN,
TP53INP1, SUSD2, LHFPL2, TCTN1, PCYOX1L, DEUP1, NPR3, LOC642929, SLC39A12-AS1, GABRB1, CENPN, ACLY, CASD1, KATNAL1, NEK6, GDF1, ABRAXAS2, DNAAF4, RNF149, LRMDA, PTBP3, LINC02249, PEG3, PIM2, NEXMIF,
NAT10, TBC1D5, SHC2, HSPBAP1, SMARCAL1, RRM2, STOM, TOGARAM2, BRINP3, NCR2, TRIL, FBXL13, OTP, VAT1L, DNALI1, KCTD10, ZNF568, CA13, GOLPH3L, RPS6KA3, JMJD1C-AS1, MAGED4B, CPS1, DNAH9, RSPH4A,
MORC2, KLB, NUDT10, S100A10, PON3, CDKN2A-AS1, LOC613038, GCAT, RAD17, MAOA, SELENOM, KIF24, CTSL, LOC729088, ACADM, PRC1, SPATA4, VIP, KPNB1, CCDC81, PENK, LINC02880, CHRNA5, SAXO4, SOX14,
ARHGEF35, CGB5, PARN, NIBAN2, DCDC1, USP9X, FUBP1, GMPR, SLC44A2, PROS1, OXTR, RGS8, SLC25A1, EIF3C, G3BP1, OSBP, TUBB2B, IQGAP2, RNF216P1, TIGD4, POTEI, DHRS3, GLRA3, UBA2, DNAJB6,
COMTD1, TOX2, LASP1, BTN3A1, PCSK1N, APOBEC3G, PSMB1, FOXN3-AS1, AGPAT5, CALCA, OSER1, HPSE2, ATF6, ANP32CP, OR2T34, CCL14, LOC150519, ADK, MSN, SERPINE1, CCDC80, NRP2, DUSP18, CDCA7, KLHDC8B,
SMCO4, CCDC174, PLAA, IFT20, VEGFD, WBP4, OSTC, NAV2, PCNX1, EPB41L1, OSTCP2, ENKUR, PYROXD2

Low expression (347):
ZBTB8OSP1, MED18, AARD, RPL29P2, MIEF2, LINC00667, RBPJP6, ZNF121, LOC100288788, KRT33B, DRC5, OR7E5P, PLCXD1, TSLIG3B, USP48, IGFALS, CUTALP, LCOR, SNORD22, MST1R, RPS6KB2, RSL24D1P11, CD300LD-AS1, PCDHGB2, SET,
TSC1, CCDC9, TRIM46, RIPPLY3, ZNF354C, LIN54, MOGS, ZNF326, DTWD2, KDM4D, H3C6, PPP1R16B, TAT, SKP2, DRD3, UBQLNL, HBG2, UPK3A, TTLL11, SMARCE1, PHTF2, LAGE3, OR52N4, KMT2D, DMAC1,
TAF5L, RIF1, NDUFS4, ST6GALNAC4, STARD5, AMMECR1, FAM133B, EXOSC6, LOC100286946, NR4A1, ZNF507, FIBCD1, ZNF341, PRO2012, FAM76B, SPMIP3, UTY, PDCD6IPP2, SLC7A5P2, MSRA, ACTN2, H3C11, BTNL10P, OR4C12, CEP128,
LOC442293, CDK17, ZBTB44, SH3YL1, UQCRHP2, TTTY14, AGFG1, RNA28S5, SLC6A10PB, KCNA1, PROSER3, ZNF322P1, INTS15, ZNF835, DDX19A, LOC100129321, MBTPS2, SSH2, ETV1, CACNA1F, GABPB2, TNP2, ELK4, PURB, CELF5,
ZFR, TAS2R13, TTTY10, LEMD3, DPPA5, PTPN4, ISL1, NF1, IRF2BP1, LOC646719, TIAL1, GLI4, SETSIP, PABPC3, THSD1, MARK3, SVEP1, SLC35G4, NOTCH2NLA, CSNK1A1L, IMPG1, JRK, RPE, NUDT1, EFCAB3,
SLC10A2, MAPK8, TMEM207, UBE2E1, LOC100128416, PCDHB9, ZNF639, MGC72080, ZNF689, MAP3K11, TTTY15, OR2T4, DAGLA, DOK7, DDX3Y, RPL22, TSPAN5, LOC100131943, ORC2, ZNF706, METTL16, BEST3, RPL21P44, HNRNPU, ARVP6125,
ELL2, EYA3, SSU72L6, TTC16, SEMA7A, H4C9, AIMP1, ANKHD1, HBG1, KCNJ9, YY1AP1, CCDC47, COLEC11, EXOSC10, SNX5, ZNF41, TXLNGY, PNLDC1, ATG14, RC3H2, KRIT1, B4GALNT3, DNLZ, SMUG1, PRAC1,
H2AC16, MYO19, VHLL, ST14, ANKRD2, GATAD2B, DNAH11, NLGN4Y, SFMBT1, ZNF562, ABCA9, GRM6, AFMID, HNF4A, ZNF460, PGAP3, ABHD6, USP9Y, IPO13, INCENP, GHRLOS, ADAMTS2, LRFN1, CSTF2T, PEX7,
ZBTB47, JADE2, CTBP2P5, CRHR1, MBNL2, LOC643997, ANKRD28, SMCR8, MRPS18B, SOWAHA, PIAS4, CYP1A2, ZNRF4, KNG1, ATP5PDP3, DDI2, LCE2C, RPS26P11, RPS29, TEF, ZNF740, ADAMTSL3, FRG1BP, HBM, CLMB,
HMGB1P16, ADAM22, LEPROTL1, KIAA1614, BAK1, MRPL43, PFKL, TNNT3, LIMA1, AMDHD2, KRTAP26-1, DUSP5P1, HNRNPA0, ALDH3A1, CCER2, ZNF468, SESTD1, SIRT7, UGP2, NR2C1, HNRNPLL, C7orf57, H4C11, OIP5, PRDM8,
KANSL2, SIRPB1, LINC01556, CDKN2A, PRR11, REEP6, ZNF793, VPS13B, CLPX, PIGB, PPP3R2, NFYB, MAGOHB, ZNF721, BDKRB1, POLR2F, TCEAL8, RCOR3, COX8A, WIPF3, SLC25A19, ISLR2, ATG2B, MRPS24, RAG1,
LINC00938, RPS10P7, RIC1, ALKBH4, GABPA, PIN4P1, ZNF718, CXCL8, LOC100133131, FBXL8, ZNF700, EPN2, PWP2, SPNS2, CA4, EIF1AY, GSK3A, LEFTY2, CBLL1, GTF2A1, RPS18, TTBK1, MMACHC, PIGF, LOC100132249,
ANP32D, GPC2, SMARCD1, SEMA4C, ZNF143, SEPTIN7P2, CCL3L1, LOC283861, H2AC4, ZNF511, SMN2, ASXL2, RPAP2, CCNB2, SERTAD2, TYW1B, TK1, ALKAL2, DUSP8P1, HCN1, CDKN2C, SETP10, PCDH1, TMEM161A, LOC643387,
H4C6, PCDHGB8P, KCNK1, CEP162, ZNF347, TMEM14B, HMCN2, HNRNPCL1, FYB2, GLE1, UBL4B, ARPP21, AMBRA1, FAM20B, NFKBIL1, FNIP1, UPK3B, GOLGA8CP, KHDC3L, ZNF808, TFAP2C, SIGLEC6

Set: midbrain raphe nuclei, left
